mammary fat pad
Mus musculus, Alliance of Genome Resources curated wild-type expression

Identifier: EMAPA:37901
Parent terms: is a fat pad; part of mammary gland fat
Aspect: anatomical structure

Genes expressed here (5):
- Bmp2 (bone morphogenetic protein 2): (TS28, northern) PMID:8787747
- Bmp4 (bone morphogenetic protein 4): (TS28, northern) PMID:8787747
- Cntfr (ciliary neurotrophic factor receptor): (TS25, immunohistochemistry) PMID:26718832
- Msx1 (msh homeobox 1): (TS28, northern) PMID:8787747
- Rplp0 (ribosomal protein lateral stalk subunit P0): (TS28, northern) PMID:8787747
